Jensen TISSUES
Organism: Homo sapiens
Source: Enrichr
Each entry lists genes or proteins expressed in a tissue or cell type.

SLC4A1AP, TMEM139, DMBT1, SLC26A10P, RNASE7, AP1M1, OXGR1 (Intercalated_cell)
BMP4, FGF8, CIDEB, MSX1, MSX2, HOXD12, DISC2, BMP7 (Interdigit)
RNF213, TMEM170A, ZNF451, DFFA, VIS1, CCT8, RPSA (Internal_carotid_artery)
CRHBP, PNMT, POMC, MC5R, STAR (Interrenal_cell)
CALCOCO2, DEFA5, TFR2, HJV, GAST, SIGIRR (Intestinal_epithelium)
SEMA4B, IK, CD79A, PTRH2, TMPRSS15 (Intestinal_juice)
SCT, CBLIF, MGMT, DEFA5, PPY, GAST, MLN (Intestinal_mucosa)
LARGE2, CLIP2, ABCB10, ZNF592, ECI2, FAM53B, CDKN3, SERINC5 (Intraparietal_sulcus)
NOTCH1, SLC25A19, AKR1C1, PYGL, RNF217-AS1 (Ischial_spine)
HSA-MIR-20A-5P, KDM3A, HSA-MIR-302C-3P, HSA-MIR-125B-5P, HSA-MIR-192-5P, HSA-MIR-490-3P (JJ012_cell)
GMFB, LGALS4, SALL1, ALPP, PMP2, CCNL2, EML1 (Johnston's_organ)
ABCC2, C19orf48P, RPL36, NDUFC2, TCIM (KB-3-1_cell)
BCAR4, TFPT, PDZD4, SLC35D1, GSTA3, ABCF1, HIPK3 (KB-V1_cell)
AKAP1, TMEM132D, SULT2B1, TMEM115, CLEC10A, AKAP9, PDLIM5, CNTLN (KE-37_cell)
SLC30A7, RBL1, SLC30A6, SLC30A5, KMT5B, DNM3 (KMS-11/TKO_cell)
TRIT1, KCNJ8, KCNJ11, ABCC8, MB, SERPINB10, PEF1, ZNF3 (Kco)
HSA-MIR-659-3P, HSA-MIR-202-3P, HSA-LET-7E-5P, HNRNPR, SMC5 (Kelly)
LATS2, CLPB, BPGM, PAPSS2, ARSD (Kmp)
KCNT1, MARVELD1, KCNT2, MCCC1, CSN3, BICD1 (Kna)
WNK1, IGF2-AS, SLC10A3, USP35, DCXR, KRT77, KLK3 (Ktp)
ZBP1, HSA-MIR-16-1-3P, CHAC1, NDUFS1, HSA-MIR-92B-5P, CSNK1G3 (L-428_cell)
NT5C1A, ENTREP3, HSA-MIR-423-5P, ETNPPL, PDHB, MIR7-3HG (LM3_cell)
ROBO3, ACTR1B, ENTREP3, LMAN1L, SFMBT1, ARAF (LM6_cell)
AR, TPD52, HOXC6, TRIB2, STK4, LINC00963 (LNCaP-C4-2_cell)
PCBP4, KAT6B, CHST5, GTSE1, IP6K3 (LS-174T_cell)
SULT1C3, SLC44A5, UBE2Q2, SLC44A3, MAPRE3, GAL3ST4 (LS-180_cell)
KIF22, LITAF, ZNG1A, CXXC5, GYS1, AATF (Labial_palp)
DDX19B, CNOT8, TMEM79, PRPF3, CDC5L, MYRF, HBZ (Lacquer)
BLM, SYCN, PKD2L2, WDR13, RCBTB2, RAB6A (Lacrimal_gland_acinar_cell)
XK, AZGP1, PIP, KLK3, APOD, GCDH (Lacteal_cyst)
CHGA, TCOF1, SYP, QPCT, KRT7, LCN1 (Large_cell_neuroendocrine_carcinoma_cell)
MOCS3, CHIA, PAH, KLHDC2, HPS5, XDH, MOCS1, MOCS2 (Larval_integument)
ACAN, PIGV, CHPF, PIGO, ROS1, CCDC30 (Laryngeal_cartilage)
IGLL5, VPS50, HCG17, LYPD2, C12orf75 (Lateral_geniculate_nucleus)
NR5A1, INTS13, GNRHR, C1orf56, CEP20, ACVR1B, GNRH1 (LbetaT2_cell)
DOCK6, RPL22, SCARNA22, RPS7, OPRPN, COCH, CUTC (Leaf_base)
PHC2, TRIO, SCARNA22, SHKBP1, LTN1, CFAP410, GSN-AS1 (Leaf_tip)
CACNG7, HSA-MIR-197-3P, VCAN, TGFB3, SFMBT2, S100A6, FAM241B (Leiomyoma_cell)
HRH1, NACC1, RRAS2, ITGA7, ADRB2, ADORA1, ADRA1B, KNG1 (Leiomyosarcoma_cell_line)
WDFY2, CENPN, LEO1, HSD17B12, UTP25 (Lek)
